PMC7294944-ijbsv16p2205s2.xlsx-Pairs Down In T Cells-Receptor
Homo sapiens, Enrichr library Rummagene signatures

Study: PMC7294944
Set type: gene sets mined from supplementary tables of open-access papers
Resource: https://rummagene.com/

Labelled down (35):
- ACVRL1 (activin A receptor like type 1)
- ALOX5 (arachidonate 5-lipoxygenase)
- AXL (AXL receptor tyrosine kinase)
- C5AR1 (complement C5a receptor 1)
- CAV1 (caveolin 1)
- CD4 (CD4 molecule)
- CD44 (CD44 molecule (IN blood group))
- CD81 (CD81 molecule)
- CD93 (CD93 molecule)
- CX3CR1 (C-X3-C motif chemokine receptor 1)
- CXCR1 (C-X-C motif chemokine receptor 1)
- CXCR4 (C-X-C motif chemokine receptor 4)
- EDNRB (endothelin receptor type B)
- ESAM (endothelial cell adhesion molecule)
- GPIHBP1 (glycosylphosphatidylinositol anchored high density lipoprotein binding protein 1)
- IL10RA (interleukin 10 receptor subunit alpha)
- ITGAM (integrin subunit alpha M)
- ITGAX (integrin subunit alpha X)
- ITGB1 (integrin subunit beta 1)
- ITGB2 (integrin subunit beta 2)
- LILRA1 (leukocyte immunoglobulin like receptor A1)
- LILRA2 (leukocyte immunoglobulin like receptor A2)
- LILRA3 (leukocyte immunoglobulin like receptor A3)
- LILRA4 (leukocyte immunoglobulin like receptor A4)
- LILRA6 (leukocyte immunoglobulin like receptor A6)
- LILRB1 (leukocyte immunoglobulin like receptor B1)
- LILRB2 (leukocyte immunoglobulin like receptor B2)
- LILRB5 (leukocyte immunoglobulin like receptor B5)
- LRP1 (LDL receptor related protein 1)
- PDE1B (phosphodiesterase 1B)
- PLAUR (plasminogen activator, urokinase receptor)
- PLXNA4 (plexin A4)
- SDC2 (syndecan 2)
- SORT1 (sortilin 1)
- TGFBR2 (transforming growth factor beta receptor 2)
